# Krueppel-associated box-related

Organism: Homo sapiens
Source: Enrichr library InterPro Domains 2019
Set type: genes whose proteins contain a domain or belong to a family
Resource: https://www.ebi.ac.uk/interpro/

Genes (13):
SSX3 SSX1 SSX4B SSX5 SSX7 PRDM7 PRDM9 SSX6P SSX2 SSX4 SSX8P SSX2B SSX9P
